SUP-M2
Homo sapiens, Harmonizome dataset Sanger Dependency Map Cancer Cell Line Proteomics

cell line derived from T-Cell Non-Hodgkin's Lymphoma Tumour (Cell Model Passports, SIDM00421)

Link: https://cellmodelpassports.sanger.ac.uk/passports/SIDM00421
Set type: cell line
Association: gene-cell line associations by differential expression of genes across cell lines
Measurement: protein expression by mass spectrometry

Higher abundance (98):
- ACAD11 (acyl-CoA dehydrogenase family member 11)
- ACBD3 (acyl-CoA binding domain containing 3)
- ACSL4 (acyl-CoA synthetase long chain family member 4)
- AIFM1 (apoptosis inducing factor mitochondria associated 1)
- ALK (ALK receptor tyrosine kinase)
- ANKRD22 (ankyrin repeat domain 22)
- APOC3 (apolipoprotein C3)
- APOE (apolipoprotein E)
- APOOL (apolipoprotein O like)
- ARHGAP5 (Rho GTPase activating protein 5)
- ASCL3 (achaete-scute family bHLH transcription factor 3)
- ASNS (asparagine synthetase (glutamine-hydrolyzing))
- BOLA3 (bolA family member 3)
- CASP4 (caspase 4)
- CCNB1 (cyclin B1)
- CD47 (CD47 molecule)
- CDC27 (cell division cycle 27)
- CHD1 (chromodomain helicase DNA binding protein 1)
- CLU (clusterin)
- DDX39A (DExD-box helicase 39A)
- DHX33 (DEAH-box helicase 33)
- DPF2 (double PHD fingers 2)
- DPY19L1 (dpy-19 like C-mannosyltransferase 1)
- DRD2 (dopamine receptor D2)
- EFR3A (EFR3 homolog A)
- EIF2D (eukaryotic translation initiation factor 2D)
- EIF4A3 (eukaryotic translation initiation factor 4A3)
- F5 (coagulation factor V)
- FARS2 (phenylalanyl-tRNA synthetase 2, mitochondrial)
- FKBP8 (FKBP prolyl isomerase 8)
- FLOT1 (flotillin 1)
- FLOT2 (flotillin 2)
- FLVCR1 (FLVCR choline and heme transporter 1)
- GALM (galactose mutarotase)
- GLMN (glomulin)
- GPN1 (GPN-loop GTPase 1)
- HACD3 (3-hydroxyacyl-CoA dehydratase 3)
- HSP90AB3P (heat shock protein 90 alpha family class B member 3, pseudogene)
- HTRA3 (HtrA serine peptidase 3)
- IFI16 (interferon gamma inducible protein 16)
- IL17F (interleukin 17F)
- IPO9 (importin 9)
- JUNB (JunB proto-oncogene, AP-1 transcription factor subunit)
- KDSR (3-ketodihydrosphingosine reductase)
- LGALS8 (galectin 8)
- LOC105373349 (uncharacterized LOC105373349)
- LRRC8A (leucine rich repeat containing 8 VRAC subunit A)
- MORC2 (MORC family CW-type zinc finger 2)
- MYO1G (myosin IG)
- NAMPT (nicotinamide phosphoribosyltransferase)
- NAPSA (napsin A aspartic peptidase)
- NDRG2 (NDRG family member 2)
- NRP2 (neuropilin 2)
- NTPCR (nucleoside-triphosphatase, cancer-related)
- PAH (phenylalanine hydroxylase)
- PARS2 (prolyl-tRNA synthetase 2, mitochondrial)
- PELO (pelota mRNA surveillance and ribosome rescue factor)
- PFKFB3 (6-phosphofructo-2-kinase/fructose-2,6-biphosphatase 3)
- PGM2 (phosphoglucomutase 2)
- PLCG1 (phospholipase C gamma 1)
- PPP6C (protein phosphatase 6 catalytic subunit)
- PRDM10 (PR/SET domain 10)
- PRIM2 (DNA primase subunit 2)
- PSMD3 (proteasome 26S subunit, non-ATPase 3)
- PYM1 (PYM1 exon junction complex associated factor)
- RAB27A (RAB27A, member RAS oncogene family)
- RAB29 (RAB29, member RAS oncogene family)
- RAB3GAP2 (RAB3 GTPase activating non-catalytic protein subunit 2)
- RABIF (RAB interacting factor)
- RBM3 (RNA binding motif protein 3)
- REEP6 (receptor accessory protein 6)
- RNF213 (ring finger protein 213)
- RPL35A (ribosomal protein L35a)
- RPL37A (ribosomal protein L37a)
- RPL7A (ribosomal protein L7a)
- RPL9 (ribosomal protein L9)
- RPS10 (ribosomal protein S10)
- RPS10P5 (ribosomal protein S10 pseudogene 5)
- RPS24 (ribosomal protein S24)
- SERPINA1 (serpin family A member 1)
- SFXN1 (sideroflexin 1)
- SLC25A12 (solute carrier family 25 member 12)
- SRD5A3 (steroid 5 alpha-reductase 3)
- STAT1 (signal transducer and activator of transcription 1)
- STOM (stomatin)
- STX11 (syntaxin 11)
- TAP1 (transporter 1, ATP binding cassette subfamily B member)
- TAP2 (transporter 2, ATP binding cassette subfamily B member)
- TATDN3 (TatD DNase domain containing 3)
- TIMP1 (TIMP metallopeptidase inhibitor 1)
- TRMT1L (tRNA methyltransferase 1L)
- USP36 (ubiquitin specific peptidase 36)
- VARS1 (valyl-tRNA synthetase 1)
- VILL (villin like)
- VPS37C (VPS37C subunit of ESCRT-I)
- VTN (vitronectin)
- WDR44 (WD repeat domain 44)
- ZC3H11A (zinc finger CCCH-type containing 11A)

Lower abundance (95):
AAMDC, AHRR, ANKRD13A, ANKRD28, APPL2, ARPC1A, ARRB2, ATAD5, ATG9A, BCKDHA, BCKDHB, BLMH, BRI3, CAMKK2, CARD8, CCNL2, CEBPE, CHTOP, CLIP2, COMMD8, CORO1B, CTPS2, DNAJB6, EIF4ENIF1, ELMOD2,
ERH, EXOC6B, FAM184A, FAM50A, FKBP9, FXN, GCFC2, GGCX, GPD2, HNRNPUL2, HSBP1, HSF1, IDH2, INO80B, IRS4, ITGB4, KMT2A, LAPTM5, LOC105376613, LTN1, MARCKS, MBP, MED30, MED9, MMP3,
MOB4, MTMR9, NELFE, NQO2, NSF, NUMA1, NUMB, NUP214, PC, PEX11B, PHGDH, PLEKHA7, POU2F1, PPP2CB, PRDX3, PRKD2, PSIP1, PSMB5, RAD21, RBM42, RDH10, RPE, SCUBE1, SLC17A5, SLC39A14,
SMAD3, SMC3, SNX4, SOD1, SORD, SOX2, SP1, SPR, STRN4, SZRD1, TAF6, TM7SF3, TPR, TRIO, TSR3, UBE3C, UBTF, VCL, VPS13C, ZNF830
